Disease: Beckwith-Wiedemann syndrome due to NSD1 mutation
Species: Homo sapiens
Database: GenCC gene-disease validity submissions
Identifier: MONDO:0016547

Genes (1):
- NSD1 (nuclear receptor binding SET domain protein 1): definitive (autosomal dominant, G2P)
